Organism: Rattus norvegicus
Source: Gene Ontology annotations
Aspect: biological process
Evidence codes: IEA electronic annotation; ISO sequence orthology

Genes annotated directly (2):
- Cip2a (cellular inhibitor of PP2A): involved in, ISO
- Topbp1 (DNA topoisomerase II binding protein 1): involved in, IEA; ISO

GO term: broken chromosome clustering
The process of bringing together chromosomes fragments resulting from DNA damage. Broken chromosome tethering during mitosis ensures clustered segregation of the fragments to a single daughter cell nucleus, facilitating re-ligation with limited chromosome scattering and loss and enhancing genome integrity.
Identifier: GO:0141112
Parent terms: is a chromosome organization; part of DNA damage response
